# response to metal ion

Organism: Mus musculus
Source: miEAA, miRPathDB GO Biological process mature

microRNAs (2):
- mmu-miR-1960
- mmu-miR-501-5p
